core part of the anterobasal nucleus
Mus musculus, Enrichr library Allen Brain Atlas

Set type: genes expressed above or below the brain average in a brain structure
Resource: http://www.brain-map.org/

Up-regulated or higher (301):
Abcc9, Accs, Acp2, Adamts1, Adcyap1, Aga, Agrp, Aimp2, Alkbh3, Alkbh8, Alppl2, Amhr2, Amigo2, Ap4m1, Ar, Arhgap36, Arl6, Arr3, Art4, Asb4, Ascl2, Atg10, Atoh1, Avp, Bcl2l10,
Bcl2l14, Brd3, Btg3, C11ORF85, C14ORF119, C14ORF79, C16ORF52, C19ORF47, C1galt1, C2ORF49, C5ORF42, C8ORF37, C9ORF152, Camp, Camsap1, Cav1, Cbx5, Ccdc78, Ccn4, Ccnb1, Cd320, Cd8b1, Cdh4, Cdhr2, Cdk20,
Cep120, Cfd, Chrm5, Clcc1, Cldn22, Cldn7, Cln3, Clrn3, Cnn2, Colec11, Coq8b, Cpa1, Crabp1, Csta1, Ctss, Cul7, Cxcl10, Cyb561d2, Cyp26a1, CYP2F1, Ddx19b, Ddx39b, Ddx55, Degs2, Dhcr7,
Dio2, Disp3, Dnase2a, Dync2h1, Ears2, Ecel1, Efhd1, Emp3, Eno4, Erp29, Esr1, Esyt3, Ets2, Exosc7, F3, Fads1, Fastkd5, Fbxl12, Fbxo10, Fcrla, Fezf1, Foxb1, Fzd5, G3bp1, G6pc1,
Gal, Galm, Galnt1, Get1, Ghrh, Glod5, Gnai2, Golga5, Gpc3, Gpc4, Gpr149, Gpr85, Gpx3, Grap2, Gtf2h1, Gtf2h2, Ngb, Hdac7, Hdc, Hemgn, Hes7, Hnf4a, Hnrnpd, Hook3, Hoxb6,
Hoxd10, Hpdl, Hsd3b7, Hyal1, Hycc1, Ifit1bl2, Ifitm3, Igsf1, Il13ra1, Il17b, Il17re, Il27ra, Il4, Ints9, Irf1, Isl1, Islr, Itih3, Jmjd8, Kcnk2, KIAA0895, Kif15, Kiss1, Kiss1r, Kmt5c,
Kprp, Krt8, Lgals2, Lman1l, Lox, Lrrc42, Ltf, Lyl1, Mael, Mageb16, Magel2, Map3k15, Marco, Masp2, Mcm4, Me2, Meig1, Mesd, Mlana, Mlc1, Mogat2, Mpo, Mpzl2, Mrpl32, Mtmr10,
Myl12b, Myo1f, Mypn, N4bp2l1, Nab2, Naga, NAT6, Nipsnap3a, Nlrp5, Nlrx1, Nol3, Nr5a1, Nubp2, Nupr1, Odad4, Or4k1, Otp, Oxnad1, Oxt, P3h3, Pak3, Parp9, Pcdhb2, Pcsk1n, Pcyox1,
Pdik1l, Peg10, Pgr, Pkd1l1, Pkhd1, Plagl1, Plcd1, Plek2, Plscr1, Plxna3, Pmch, Poldip3, Pomc, Popdc1, Prkcsh, Prkd3, Prkg2, Prpf3, Prpsap1, Psma8, Pxk, Qrfp, Rab27a, Rabl2, Rasgrf2,
Rbbp8, Rccd1, Retn, Rgs1, Rnf138, Rnf139, Rnh1, Rpl3l, Rpp21, Rps7, Rreb1, Ryr3, S100pbp, Sass6, Sdc2, Sdc4, Sdcbp2, Sell, SERPINA3, Sft2d2, Sgpp1, Shq1, Slamf1, Slc17a2, Slc22a13,
Slc25a32, Slc33a1, Slc4a5, Slc5a11, Slc67a1, Slc6a6, Smc5, Smtn, Smtnl2, Spint1, Spint2, Sptlc3, Srpx, Ssbp4, Ssh3, SULT1C3, Taf12, Taf9b, Tars1, Tbc1d10c, Tbrg4, Thap1, Thsd1, Tmed4, Tmem150b,
Tmem161b, Tmem176a, Tmem176b, Tmem190, Tmem209, Tmem239, Tmprss11d, Trim28, Trip4, Tslp, Tubal3, Ube2q2, Ube2t, UGT2B10, Vil1, Vma22, Vps11, Vps13c, Washc4, Wdr72, Xpc, Zbtb5, Zfp128, Zfp263, Zfp346,
Zscan10

Down-regulated or lower (300):
Acaca, Acer2, Actr6, Agk, Akap6, Akr1e1, Amn1, Anks1, Arhgef11, Arhgef3, Armc6, Asb13, Ascc1, Asxl1, Atg16l1, Atp5mg, Atxn3, Bcl2l15, Bcor, Bms1, Bud13, C11ORF87, C11ORF95, C12ORF5, C14ORF2,
C15ORF61, C17ORF75, C1qtnf12, C8a, Cacng7, Cadps, Ccdc43, Ccdc85b, Ccdc91, Cd207, CDK11A, Cdk16, Cenpl, Cenpw, Cep152, Ckm, Clvs1, Cog6, Coro6, Coxfa4, Cpeb3, CYHR1, Dazap2, Dcaf6, Ddx1,
Dexi, Diaph1, Dixdc1, Dmrta1, Dock9, Dolk, Dusp7, Dync1li2, Efr3a, Egln3, Ehd3, Eif2a, Eif2ak1, Elavl2, Elp1, Eno3, Epha8, Fam131b, Fam170a, Fbxw7, Fem1b, Fgf21, Fiz1, Fkbp2, Flt4,
Fmr1, Fn3k, Fndc4, Fndc5, Frmd5, Frmpd4, Gcnt3, Gipc2, Gls2, Gnb5, Gpr158, Gtpbp3, H1f0, Hapln1, Hexa, Hnrnpk, Ibsp, Ift20, Igf1r, Il17a, Il23r, Impa1, Inpp5e, Inpp5j, Insrr,
Ipo7, Jak1, Jmjd6, Kcna1, Kcnc3, Kcnj11, Kcnk1, Kdm1a, Kdm3b, Khdrbs1, KIAA0586, KIAA1217, KIAA1522, Klf8, Klhdc7a, Klhl38, Klhl4, Klhl8, Kpna2, Krt12, Krt16, Lgi2, Lin52, Lipa, LOC100132146,
LOC101928220, Lypla2, Lzts2, Map3k13, Max, Mbd3, Mblac2, Mccc1, Mdh1b, Mesp1, Mgst3, Mindy3, Mllt6, Mme, Mob4, Mon1a, Mphosph8, Mrpl34, Mrpl54, Mrs2, Mtch2, Mtg1, Mthfs, Myo18a, Mypop,
Napg, Naxe, Ncapd3, Nceh1, Ndufb2, Ndufv1, Nhlrc1, Nkiras1, Nln, Nmnat2, Nprl3, Nsmce2, Nudt19, Nxph1, Ola1, OR11A1, Orc2, Osbp, Otop2, Oxr1, Panx2, Park7, Parp1, pc, Pcdhb11,
Pcdhb3, Pdcd2l, Pds5a, Pi15, Pitrm1, Pklr, Polg, Polr1b, Polr1e, Polr2f, Ppp1cb, Ppp1r2, Ppp2r2d, Ppp5c, Prdm2, Prkca, Prpf40b, Prrg2, Prrt3, Psme4, Psrc1, Ptcd3, Ptges, PTPN20B, Ptpre,
Pttg1, Pygo2, Rab11fip5, Rab4a, Rabep1, Rai1, Rapgef2, Rapgef5, Rarb, Rassf5, Reep1, Rgs6, Rgs7bp, Rhoa, Rhobtb1, Rnf34, Rps19bp1, S1pr1, Sack1d, Sclt1, Scn4b, Sele, Serpinb6a, Sf3b4, Sf3b5,
Sfmbt1, Sfmbt2, Sgcd, Sgf29, Sgk2, Slc25a13, Slc25a25, Slc35c1, Slc35d3, Slc6a8, Slc75a1, Smchd1, Snapin, Snx32, Sord, Sphkap, Srsf4, Ss18l2, St3gal5, Star, Stk39, Strn3, Stxbp4, Sun2, Supv3l1,
Syt7, Taf1b, Tank, Tbc1d22a, Tbc1d5, Tbx20, Tfip11, Thap12, Timm10, Tjp1, Tk2, Tlk1, Tlk2, Tmed5, Tmem98, Tnks, Tradd, Trim14, Trim16, Trim23, Trim26, Trmt2b, Trnau1ap, Trnp1, Ttc19,
Ttc9, Tulp1, Tusc1, Ubac1, Uimc1, Unc79, Upk1a, UQCRHL, Vax2, Vgll3, Wars1, Ybx2, Zar1, Zc3hav1l, Zfc3h1, Zfp212, Zfp329, Zfp451, Zfp526, Zfp592, Zfp609, Zfp629, Zfp91, Zkscan3, Zscan30
